microRNA set: ZNF180
Species: Homo sapiens
Database: miEAA, NPInter mature

microRNAs (5):
- hsa-miR-330-3p
- hsa-miR-6893-3p
- hsa-miR-326
- hsa-miR-370-3p
- hsa-miR-760
